Organism: Homo sapiens
Source: Harmonizome dataset GO Biological Process Annotations 2025
Set type: biological process
Association: gene-biological process associations from curated gene annotations
Measurement: association by literature curation

Genes (9):
- DNA2 (DNA replication helicase/nuclease 2)
- MGME1 (mitochondrial genome maintenance exonuclease 1)
- POLG2 (DNA polymerase gamma 2, accessory subunit)
- POLGARF (POLG alternative reading frame)
- PRIMPOL (primase and DNA directed polymerase)
- RRM1 (ribonucleotide reductase catalytic subunit M1)
- RRM2B (ribonucleotide reductase regulatory TP53 inducible subunit M2B)
- TEFM (transcription elongation factor, mitochondrial)
- TWNK (twinkle mtDNA helicase)

Set: mitochondrial DNA replication
The process in which new strands of DNA are synthesized in the mitochondrion. (Gene Ontology, GO_0006264)
Link: http://amigo.geneontology.org/amigo/term/GO:0006264
